Organism: Homo sapiens
Source: Probes & Drugs

Targets (63):
- ADRA1A (adrenoceptor alpha 1A): biochemical pActivity 6.44; cellular pActivity 6.32
- ADRA1B (adrenoceptor alpha 1B): biochemical pActivity 6.92
- ADRA1D (adrenoceptor alpha 1D): cellular pActivity 6.56
- ADRA2A (adrenoceptor alpha 2A): cellular pActivity 5.74
- ADRA2B (adrenoceptor alpha 2B): biochemical pActivity 5.07; cellular pActivity 6.71
- ADRA2C (adrenoceptor alpha 2C): biochemical pActivity 5.17; cellular pActivity 5.94
- AMPC: biochemical pActivity 4.0
- CACNA1B (calcium voltage-gated channel subunit alpha1 B): cellular pActivity 5.0
- CACNA1C (calcium voltage-gated channel subunit alpha1 C): cellular pActivity 4.51
- CHRM1 (cholinergic receptor muscarinic 1): antagonist; biochemical pActivity 5.85; cellular pActivity 6.54
- CHRM2 (cholinergic receptor muscarinic 2): antagonist; cellular pActivity 5.94
- CHRM3 (cholinergic receptor muscarinic 3): antagonist; biochemical pActivity 5.82; cellular pActivity 6.66
- CHRM4 (cholinergic receptor muscarinic 4): antagonist; cellular pActivity 6.81
- CHRM5 (cholinergic receptor muscarinic 5): antagonist; cellular pActivity 6.87
- CYP1A2 (cytochrome P450 family 1 subfamily A member 2): biochemical pActivity 4.4
- CYP2C19 (cytochrome P450 family 2 subfamily C member 19): biochemical pActivity 4.8
- CYP2D6 (cytochrome P450 family 2 subfamily D member 6 (gene/pseudogene)): biochemical pActivity 5.35
- CYP3A4 (cytochrome P450 family 3 subfamily A member 4): biochemical pActivity 5.55; cellular pActivity 5.36
- DRD1 (dopamine receptor D1): cellular pActivity 6.43
- DRD2 (dopamine receptor D2): binding agent; biochemical pActivity 4.89; cellular pActivity 5.94
- DRD3 (dopamine receptor D3): biochemical pActivity 5.54; cellular pActivity 6.3
- DRD5 (dopamine receptor D5): cellular pActivity 6.37
- FFP: biochemical pActivity 4.05
- GAA (alpha glucosidase): biochemical pActivity 5.6
- GRIN1 (glutamate ionotropic receptor NMDA type subunit 1): biochemical pActivity 4.42
- GRIN2A (glutamate ionotropic receptor NMDA type subunit 2A): biochemical pActivity 4.42
- GRIN2B (glutamate ionotropic receptor NMDA type subunit 2B): biochemical pActivity 4.42
- GRIN2C (glutamate ionotropic receptor NMDA type subunit 2C): biochemical pActivity 4.42
- GRIN2D (glutamate ionotropic receptor NMDA type subunit 2D): biochemical pActivity 4.42
- GRIN3A (glutamate ionotropic receptor NMDA type subunit 3A): biochemical pActivity 4.42
- GRIN3B (glutamate ionotropic receptor NMDA type subunit 3B): biochemical pActivity 4.42
- HRH1 (histamine receptor H1): antagonist; biochemical pActivity 8.1; cellular pActivity 8.78
- HRH2 (histamine receptor H2): cellular pActivity 6.4
- HTR1A (5-hydroxytryptamine receptor 1A): cellular pActivity 4.75
- HTR2A (5-hydroxytryptamine receptor 2A): binding agent; cellular pActivity 7.19
- HTR2B (5-hydroxytryptamine receptor 2B): cellular pActivity 6.47
- HTR2C (5-hydroxytryptamine receptor 2C): binding agent; biochemical pActivity 5.06; cellular pActivity 7.25
- HTR6 (5-hydroxytryptamine receptor 6): cellular pActivity 6.22
- HTR7 (5-hydroxytryptamine receptor 7): antagonist
- HTT (huntingtin): biochemical pActivity 4.45
- IMPA1 (inositol monophosphatase 1): biochemical pActivity 5.1
- KCNH2 (potassium voltage-gated channel subfamily H member 2): biochemical pActivity 5.29
- KCNJ5 (potassium inwardly rectifying channel subfamily J member 5): antagonist
- KCNJ6 (potassium inwardly rectifying channel subfamily J member 6): antagonist; biochemical pActivity 4.0
- KDM4E (lysine demethylase 4E): biochemical pActivity 4.5
- KMT2A (lysine methyltransferase 2A): biochemical pActivity 4.5
- LEF: biochemical pActivity 5.3
- LMNA (lamin A/C): biochemical pActivity 4.5
- MAPK1 (mitogen-activated protein kinase 1): biochemical pActivity 5.4
- MC3R (melanocortin 3 receptor): biochemical pActivity 4.72
- MEN1 (menin 1): biochemical pActivity 4.5
- MTOR (mechanistic target of rapamycin kinase): cellular pActivity 5.43
- OPRM1 (opioid receptor mu 1): biochemical pActivity 4.55
- PLAUR (plasminogen activator, urokinase receptor): biochemical pActivity 4.1
- PMP22 (peripheral myelin protein 22): biochemical pActivity 4.62
- RORC (RAR related orphan receptor C): biochemical pActivity 4.75
- SLC6A2 (solute carrier family 6 member 2): inhibitor; biochemical pActivity 7.92; cellular pActivity 7.41; drug target
- SLC6A3 (solute carrier family 6 member 3): biochemical pActivity 5.47; cellular pActivity 5.59
- SMN1 (survival of motor neuron 1, telomeric): biochemical pActivity 4.45
- THPO (thrombopoietin): biochemical pActivity 4.9
- TP53 (tumor protein p53): biochemical pActivity 4.9
- TRPM3 (transient receptor potential cation channel subfamily M member 3): blocker; biochemical pActivity 5.8
- TSHR (thyroid stimulating hormone receptor): biochemical pActivity 4.6

Compound: MAPROTILINE
